Organism: Homo sapiens
Source: miEAA, miRPathDB GO Biological process mature

microRNAs (1):
hsa-miR-24-3p

microRNA set: smooth muscle adaptation
